# DNA-methyltransferase activity

Organism: Sus scrofa
Source: Gene Ontology annotations
Aspect: molecular function
Evidence codes: IEA electronic annotation

Catalysis of the transfer of a methyl group to a DNA molecule.

Genes annotated directly (2):
- DNMT3B (DNA methyltransferase 3 beta): enables, IEA
- DNMT1 (DNA methyltransferase 1): enables, IEA

Further genes annotated to more specific terms (3):
DNMT3A, HEMK2, METTL4

Identifier: GO:0009008
Synonyms: deoxyribonucleate methylase activity; deoxyribonucleate methyltransferase activity; deoxyribonucleic acid methylase activity; deoxyribonucleic acid methyltransferase activity; DNA methyltransferase activity; DNA transmethylase activity
Parent terms: is a methyltransferase activity; is a catalytic activity, acting on DNA
Child terms with annotated genes: DNA (cytosine-5-)-methyltransferase activity (3); site-specific DNA-methyltransferase (adenine-specific) activity (2)
